# Sphingosine

Organism: Homo sapiens
Source: Harmonizome dataset MW Enzyme Metabolite Associations
Set type: metabolite
Association: protein-metabolite associations from low-throughput or high-throughput metabolomics studies
Measurement: association by data aggregation

A sphing-4-enine in which the double bond is trans. (Chemical Entities of Biological Interest Ontology, CHEBI_16393)

Genes (16):
ACER1, ACER2, ASAH1, ASAH2, CERS2, CERS3, CERS5, CERS6, GDF1, PLPP1, PLPP2, PLPP3, SGPP1, SGPP2, SPHK1, SPHK2

Link: https://www.kegg.jp/entry/C00319
